# sterol transfer activity

Organism: Rattus norvegicus
Source: Gene Ontology annotations
Aspect: molecular function
Evidence codes: IEA electronic annotation; ISO sequence orthology

Removes a sterol from a membrane or a monolayer lipid particle, transports it through the aqueous phase while protected in a hydrophobic pocket, and brings it to an acceptor membrane or lipid particle.

Genes annotated directly (2):
- Arv1 (ARV1 fatty acid homeostasis modulator): enables, ISO
- Osbp (oxysterol binding protein): enables, IEA; ISO

Further genes annotated to more specific terms (25):
- Abca1 (ATP binding cassette subfamily A member 1)
- Abcg1 (ATP binding cassette subfamily G member 1)
- Abcg5 (ATP binding cassette subfamily G member 5)
- Abcg8 (ATP binding cassette subfamily G member 8)
- Apoa1 (apolipoprotein A1)
- Apoa2 (apolipoprotein A2)
- Apoa4 (apolipoprotein A4)
- Apoa5 (apolipoprotein A5)
- Apob (apolipoprotein B)
- Apoe (apolipoprotein E)
- Gramd1a (GRAM domain containing 1A)
- Gramd1b (GRAM domain containing 1B)
- Gramd1c (GRAM domain containing 1C)
- Mttp (microsomal triglyceride transfer protein)
- Npc1 (NPC intracellular cholesterol transporter 1)
- Npc2 (NPC intracellular cholesterol transporter 2)
- Osbpl2 (oxysterol binding protein-like 2)
- Pltp (phospholipid transfer protein)
- Scp2 (sterol carrier protein 2)
- Star (steroidogenic acute regulatory protein)
- Stard3 (StAR-related lipid transfer domain containing 3)
- Stard3nl (STARD3 N-terminal like)
- Stard4 (StAR-related lipid transfer domain containing 4)
- Stard5 (StAR-related lipid transfer domain containing 5)
- Tspo (translocator protein)

Identifier: GO:0120015
Synonyms: sterol carrier activity
Parent terms: is a lipid transfer activity
Child terms with annotated genes: cholesterol transfer activity (26)
